Organism: Homo sapiens
Source: miEAA, NPInter mature

microRNAs (5):
- hsa-miR-301a-3p
- hsa-miR-135b-5p
- hsa-miR-493-5p
- hsa-miR-217-5p
- hsa-miR-5590-3p

microRNA set: APAF1
